Gene set: anuria
Species: Homo sapiens
Database: Harmonizome dataset DISEASES Text-mining Gene-Disease Association Evidence Scores
Set type: disease
Association: gene-disease associations from automated text-mining of biomedical literature
Measurement: association by text-mining

Genes (64):
- ACE (angiotensin I converting enzyme)
- REN (renin)
- RRBP1 (ribosome binding protein 1)
- ALB (albumin)
- MB (myoglobin)
- FBXL20 (F-box and leucine rich repeat protein 20)
- KRT84 (keratin 84)
- MAGI2 (membrane associated guanylate kinase, WW and PDZ domain containing 2)
- AGT (angiotensinogen)
- NEGR1 (neuronal growth regulator 1)
- LRSAM1 (leucine rich repeat and sterile alpha motif containing 1)
- PIK3C2A (phosphatidylinositol-4-phosphate 3-kinase catalytic subunit type 2 alpha)
- B2M (beta-2-microglobulin)
- CHRM3 (cholinergic receptor muscarinic 3)
- LZTS1 (leucine zipper tumor suppressor 1)
- FMN2 (formin 2)
- SAA4 (serum amyloid A4, constitutive)
- DDN (dendrin)
- H1-1 (H1.1 linker histone, cluster member)
- APRT (adenine phosphoribosyltransferase)
- KYAT1 (kynurenine aminotransferase 1)
- LYZ (lysozyme)
- CDKN2A (cyclin dependent kinase inhibitor 2A)
- HLA-DPA1 (major histocompatibility complex, class II, DP alpha 1)
- OR6B2 (olfactory receptor family 6 subfamily B member 2)
- BLM (BLM RecQ like helicase)
- INVS (inversin)
- CRP (C-reactive protein)
- IGLV3-9 (immunoglobulin lambda variable 3-9)
- ADAMTS13 (ADAM metallopeptidase with thrombospondin type 1 motif 13)
- KRT83 (keratin 83)
- FMN1 (formin 1)
- ST8SIA2 (ST8 alpha-N-acetyl-neuraminide alpha-2,8-sialyltransferase 2)
- PTH (parathyroid hormone)
- HLA-DOB (major histocompatibility complex, class II, DO beta)
- IGFBP7 (insulin like growth factor binding protein 7)
- CST3 (cystatin C)
- KLHL27 (kelch like family member 27)
- CCR8 (C-C motif chemokine receptor 8)
- NPPA (natriuretic peptide A)
- F2 (coagulation factor II, thrombin)
- F3 (coagulation factor III, tissue factor)
- LCN2 (lipocalin 2)
- HGS (hepatocyte growth factor-regulated tyrosine kinase substrate)
- PRTN3 (proteinase 3)
- C3 (complement C3)
- MCOLN1 (mucolipin TRP cation channel 1)
- SLC12A3 (solute carrier family 12 member 3)
- CD79A (CD79a molecule)
- ZNF135 (zinc finger protein 135)
- PTN (pleiotrophin)
- HAND1 (heart and neural crest derivatives expressed 1)
- PER3 (period circadian regulator 3)
- AMD1 (adenosylmethionine decarboxylase 1)
- INS (insulin)
- AGXT (alanine--glyoxylate aminotransferase)
- CX3CL1 (C-X3-C motif chemokine ligand 1)
- HSP90AA1 (heat shock protein 90 alpha family class A member 1)
- PLA2G1B (phospholipase A2 group IB)
- HLA-DMA (major histocompatibility complex, class II, DM alpha)
- PRDX5 (peroxiredoxin 5)
- ALLC (allantoicase)
- FTH1 (ferritin heavy chain 1)
- FTL (ferritin light chain)
